Organism: Xenopus tropicalis
Source: Gene Ontology annotations
Aspect: molecular function
Evidence codes: IBA biological aspect of ancestor; IEA electronic annotation

Genes annotated directly (1):
- sqle: enables, IEA; IBA

GO term: squalene monooxygenase activity
Catalysis of the reaction: H+ + NADPH + O2 + squalene = (S)-2,3-epoxysqualene + H2O + NADP+.
Identifier: GO:0004506
Synonyms: squalene,NADPH:oxygen oxidoreductase (2,3-epoxidizing) activity
Parent terms: is a oxidoreductase activity, acting on paired donors, with incorporation or reduction of molecular oxygen, reduced flavin or flavoprotein as one donor, and incorporation of one atom of oxygen
